Transcription factor: FBH3 (AT1G51140)
Species: Arabidopsis thaliana
Database: AGRIS AtRegNet

Unconfirmed direct targets, activated, PMID 25265867 (1):
- VND7 (vascular related NAC-domain protein 7)
